Gene signatures from one study
Organism: Homo sapiens
Source: MSigDB 2026.2.Hs, chemical and genetic perturbations
Publication: Pignarre A et al., PMID 33150420
Datasets: GSE136990

In late B-cell differentiation, a cell can become a post-activated B cell or produce antibody-secreting cells. We showed that B cells that had committed to becoming PBs downregulate expression of the CD23 cell surface marker. This finding enabled us to characterize the split in the cell fate by comparing P2/CD23+ and P2/CD23- populations using RNA-sequencing. Three paired experiments were performed with D4lo, P2/CD23+, P2/CD23- and P1 cells (cultured and sorted) from independent blood donors. Libraries were prepared with the TruSeq Stranded mRNA Library Prep Kit (Illumina), and samples were sequenced on an Illumina NextSeq 500 High Output v2 system (Illumina) using 75-bp single-end reads. Differential expression of filtered genes (HTSfilter v1.7.1, 11803 genes) was analyzed using DESeq2 (version 1.12.4) in R (version 3.3.1). Differentially expressed genes were defined as those with an adjusted p-value 2 after Wald's test and Benjamini Hochberg correction for multiple testing. When D4lo, P2/CD23+, and P2/CD23- populations were compared for IL-4 response signatures by GSEA, P2/ CD23 positive showed the greatest enrichment. The actual signature FEST_CD23_UP correspond o the genes up-regulated in P2/CD23+ population. Hence, this population sustained IL-4 response thus maintaining the cells in an activated state and dampened their capacity to differentiate.

FEST_POST_ACTIVATED_B_CELL_CD23_UP
Post activated B cell that maintain the IL4-STAT6 CD23 signaling and that are diverted from plasma cell differentiation Source: Fig2A P2/CD23 UP sub-population & supplemental Figure 4A & B.
72 genes: CHRDL1, CORIN, TUNAR, LRP4, PKDCC, PTGIS, ESPNL, ABLIM2, CD6, THY1, PDE9A, CD24, FCER2, KALRN, KLHL33, CRISPLD1, MYO7B, ATP10A, NEURL1B, DHX8, GPR34, GPR171, LINC02898, CLEC4A, ASAP2, ENPP1, ENPP3, GSDME, LPP-AS1, DBNDD1, PRUNE2, GLYATL2, MAOA, SPRY1, ARHGAP22, LPP-AS2, RAB19, ZNF727, PENK, HRH1, MYO5C, WHAMMP3, KIT, SYPL1, SYT15, GPR18, CCDC74B, COL6A2, GCOM1, LIPG, CLNK, LIX1, MYZAP, DHX34, GIPC3, PROSER2, ZNF662, LRP4-AS1, DNAAF11, IL13RA1, PPM1J, ZNF365, SLC38A11, CA12, CYP1A1, FAM124A, MOB3C, SLC26A4, CHRNA6, SMIM24, GPR82, TLR4
